clathrin complex
Xenopus laevis, Gene Ontology annotations

A protein complex that consists of three clathrin heavy chains and three clathrin light chains, organized into a symmetrical three-legged structure called a triskelion. In clathrin-coated vesicles clathrin is the main component of the coat and forms a polymeric mechanical scaffold on the vesicle surface.

Identifier: GO:0071439
Synonyms: clathrin triskelion
Parent terms: is a membrane protein complex; part of clathrin coat
Aspect: cellular component
Evidence codes: IEA electronic annotation

Genes annotated directly: part of, IEA (4):
cltc.L, cltc.S, cltcl1.L, cltcl1.S
